Organism: Mus musculus
Source: miEAA, GO Annotations indirect mature

microRNAs (32):
mmu-miR-324-3p, mmu-miR-466p-3p, mmu-miR-31-5p, mmu-miR-758-3p, mmu-miR-690, mmu-miR-592-5p, mmu-miR-301b-3p, mmu-miR-297b-5p, mmu-miR-3971, mmu-miR-680, mmu-miR-17-5p, mmu-miR-136-5p, mmu-miR-150-5p, mmu-miR-181a-5p, mmu-miR-203-5p, mmu-miR-297a-5p, mmu-miR-434-3p, mmu-miR-9-5p, mmu-miR-466c-3p, mmu-miR-742-3p, mmu-miR-743a-3p, mmu-miR-466b-3p, mmu-miR-669n, mmu-miR-340-5p, mmu-miR-297c-5p,
mmu-miR-149-5p, mmu-miR-323-3p, mmu-miR-743b-3p, mmu-miR-129-5p, mmu-miR-185-5p, mmu-miR-200a-3p, mmu-miR-19b-3p

microRNA set: positive regulation of fibroblast growth factor receptor signaling pathway (GO:0045743)
